microRNA set: GO0006470 protein dephosphorylation
Species: Rattus norvegicus
Database: miEAA, miRWalk GO mature

microRNAs (7):
- rno-miR-1-3p
- rno-miR-132-3p
- rno-miR-15b-5p
- rno-miR-16-5p
- rno-miR-21-5p
- rno-miR-494-3p
- rno-miR-499-5p
